GO term: NLS-dependent protein nuclear import complex
Species: Macaca mulatta
Database: Gene Ontology annotations
Description: A dimer consisting of an alpha and a beta-subunit that imports proteins with an NLS into the nucleus through a nuclear pore.
Identifier: GO:0042564
Parent terms: is a nucleocytoplasmic transport complex
Aspect: cellular component
Evidence codes: IBA biological aspect of ancestor; IEA electronic annotation

Genes annotated directly (6):
- KPNA1 (karyopherin subunit alpha 1): part of, IBA; IEA
- KPNA2 (karyopherin subunit alpha 2): part of, IBA; IEA
- KPNA3 (karyopherin subunit alpha 3): part of, IEA; IBA
- KPNA4 (karyopherin subunit alpha 4): part of, IBA; IEA
- KPNA5 (karyopherin subunit alpha 5): part of, IBA
- KPNA7 (karyopherin subunit alpha 7): part of, IEA; IBA

Genes annotated directly: part of, IEA (4):
- KPNA6 (karyopherin subunit alpha 6)
- KPNB1 (karyopherin subunit beta 1)
- MYBBP1A (MYB binding protein 1a)
- SNUPN (snurportin 1)
